GO term: cellular bud tip polarisome
Species: Candida tropicalis MYA-3404
Database: Gene Ontology annotations
Description: Protein complex that has a role in determining cell polarity, found at the tip of a growing fungal bud.
Identifier: GO:0031561
Parent terms: is a polarisome; part of cellular bud tip
Aspect: cellular component
Evidence codes: IEA electronic annotation

Genes annotated directly (1):
- SPA2 (Spa2p): part of, IEA
